PD234023
Homo sapiens, Probes & Drugs

Targets (5):
- CYP2C19 (cytochrome P450 family 2 subfamily C member 19): biochemical pActivity 5.15
- CYP2C9 (cytochrome P450 family 2 subfamily C member 9): biochemical pActivity 8.25
- CYP3A4 (cytochrome P450 family 3 subfamily A member 4): biochemical pActivity 5.45
- KMT2A (lysine methyltransferase 2A): biochemical pActivity 5.05
- MEN1 (menin 1): biochemical pActivity 5.05
